Organism: Homo sapiens
Source: Enrichr library BioPlanet 2019
Set type: genes taking part in a curated pathway
Resource: https://tripod.nih.gov/bioplanet/

Genes (82):
- PPP2R5E (protein phosphatase 2 regulatory subunit B'epsilon)
- MAP3K4 (mitogen-activated protein kinase kinase kinase 4)
- INSR (insulin receptor)
- CAT (catalase)
- AXIN1 (axin 1)
- CCND2 (cyclin D2)
- BCL2L11 (BCL2 like 11)
- WNT4 (Wnt family member 4)
- CCND3 (cyclin D3)
- CCNG2 (cyclin G2)
- WNT7A (Wnt family member 7A)
- WNT5A (Wnt family member 5A)
- RAC1 (Rac family small GTPase 1)
- SHC1 (SHC adaptor protein 1)
- PTEN (phosphatase and tensin homolog)
- MLKL (mixed lineage kinase domain like pseudokinase)
- TGFB1 (transforming growth factor beta 1)
- WNT16 (Wnt family member 16)
- LDLR (low density lipoprotein receptor)
- WNT7B (Wnt family member 7B)
- FOXO3 (forkhead box O3)
- MAPK10 (mitogen-activated protein kinase 10)
- BIK (BCL2 interacting killer)
- WNT11 (Wnt family member 11)
- ABL1 (ABL proto-oncogene 1, non-receptor tyrosine kinase)
- SOS1 (SOS Ras/Rac guanine nucleotide exchange factor 1)
- CCND1 (cyclin D1)
- GSK3B (glycogen synthase kinase 3 beta)
- PPP2R5C (protein phosphatase 2 regulatory subunit B'gamma)
- BCL2 (BCL2 apoptosis regulator)
- CDKN1B (cyclin dependent kinase inhibitor 1B)
- CDC42 (cell division cycle 42)
- MYC (MYC proto-oncogene, bHLH transcription factor)
- PLAU (plasminogen activator, urokinase)
- FRAT1 (FRAT regulator of Wnt signaling pathway 1)
- FASLG (Fas ligand)
- WNT2 (Wnt family member 2)
- BAD (BCL2 associated agonist of cell death)
- RBL2 (RB transcriptional corepressor like 2)
- APC (APC regulator of Wnt signaling pathway)
- WNT10B (Wnt family member 10B)
- MAPK9 (mitogen-activated protein kinase 9)
- HMGB1 (high mobility group box 1)
- DVL2 (dishevelled segment polarity protein 2)
- WNT6 (Wnt family member 6)
- PCK2 (phosphoenolpyruvate carboxykinase 2, mitochondrial)
- MAPK8 (mitogen-activated protein kinase 8)
- MAP3K7 (mitogen-activated protein kinase kinase kinase 7)
- SMAD4 (SMAD family member 4)
- TP73 (tumor protein p73)
- G6PC1 (glucose-6-phosphatase catalytic subunit 1)
- MAP3K1 (mitogen-activated protein kinase kinase kinase 1)
- BAX (BCL2 associated X, apoptosis regulator)
- DVL1 (dishevelled segment polarity protein 1)
- SOS2 (SOS Ras/Rho guanine nucleotide exchange factor 2)
- PDK1 (pyruvate dehydrogenase kinase 1)
- ATM (ATM serine/threonine kinase)
- RAC2 (Rac family small GTPase 2)
- TP53 (tumor protein p53)
- FOSL1 (FOS like 1, AP-1 transcription factor subunit)
- SMAD3 (SMAD family member 3)
- CDKN1A (cyclin dependent kinase inhibitor 1A)
- IRS1 (insulin receptor substrate 1)
- WNT1 (Wnt family member 1)
- DVL3 (dishevelled segment polarity protein 3)
- ERBB2 (erb-b2 receptor tyrosine kinase 2)
- JUN (Jun proto-oncogene, AP-1 transcription factor subunit)
- PMAIP1 (phorbol-12-myristate-13-acetate-induced protein 1)
- BCL6 (BCL6 transcription repressor)
- WNT2B (Wnt family member 2B)
- RHOA (ras homolog family member A)
- WNT3 (Wnt family member 3)
- WNT5B (Wnt family member 5B)
- MAPK1 (mitogen-activated protein kinase 1)
- MDM2 (MDM2 proto-oncogene)
- BAK1 (BCL2 antagonist/killer 1)
- SOD2 (superoxide dismutase 2)
- CTNNB1 (catenin beta 1)
- WNT3A (Wnt family member 3A)
- SCP2 (sterol carrier protein 2)
- GRB2 (growth factor receptor bound protein 2)
- WNT10A (Wnt family member 10A)

Set: ATM-dependent DNA damage response
